Set: H3K4me3 Panc1 hg19 (part 2 of 2)
Species: Homo sapiens
Database: Enrichr library ENCODE Histone Modifications 2015
Set type: genes marked by a histone modification in a cell type, from ChIP-seq
Resource: http://genome.ucsc.edu/ENCODE/downloads.html

Genes, continued:
MIR3180-4, MIR3184, MIR3190, MIR330, MIR3613, MIR3621, MIR3648-1, MIR3651, MIR3661, MIR3665, MIR3678, MIR3939, MIR423, MIR4323, MIR4466, MIR4469, MIR4505, MIR4523, MIR4645, MIR4664, MIR4683, MIR4687, MIR4754, MIR4767, MIR4783,
MIR4787, MIR4792, MIR564, MIR636, MIR638, MIR760, MIR9-2, MIR92B, MIR933, MIR935, MIR99AHG, MKKS, MKLN1, MKNK1, MKRN1, MKRN3, MLF1, MLLT11, MLLT3, MLPH, MLST8, MLXIPL, MMP11, MMP14, MMP28,
MMUT, MNMIP1, MNS1, MOB3C, MOB4, MOCS1, MOCS2, MOGAT1, MOGS, MORC2-AS1, MORN2, MPHOSPH10, MPHOSPH8, MPLKIP, MPP3, MPPE1, MPST, MPV17L, MPZL2, MPZL3, MRC2, MRE11, MRM2, MRPL13, MRPL14,
MRPL19, MRPL2, MRPL20, MRPL32, MRPL44, MRPL45, MRPL45P2, MRPL46, MRPL48, MRPL49, MRPL50, MRPL55, MRPL57, MRPS11, MRPS2, MRPS21, MRPS23, MRPS27, MRPS28, MRPS30, MRPS6, MRPS7, MSL3B, MSRB1, MSTO1,
MT1F, MT1X, MTBP, MTCL3, MTERF4, MTF1, MTFP1, MTFR2, MTG2, MTHFR, MTHFSD, MTMR12, MTMR6, MTMR9LP, MTOR, MTREX, MTRF1L, MTX2, MVB12A, MVD, MVK, MX1, MXD3, MXI1, MYB,
MYCN, MYH10, MYL6B, MYNN, MYO19, MYO1D, MYORG, MYPN, MZT1, MZT2B, N4BP2, N4BP2L1, NAA15, NAA38, NAA40, NAA60, NAA80, NACA, NACAD, NADSYN1, NAGS, NALF2, NAP1L2, NAP1L3, NAP1L5,
NAT9, NATD1, NAV1, NAXD, NBPF11, NCAPD2, NCAPG, NCAPH, NCK1, NCR3LG1, NDP, NDST4, NDUFA11, NDUFAF1, NDUFAF3, NDUFAF7, NDUFAF8, NDUFB11, NDUFB9, NDUFS1, NDUFS3, NDUFS7, NDUFS8, NECAP1, NECTIN3,
NEK6, NELFA, NEMP2, NENF, NEO1, NEURL1, NEURL2, NEURL3, NEXN, NFATC4, NFKB1, NFKBIE, NFS1, NFU1, NGDN, NGFR, NHEJ1, NHSL1, NICN1, NICOL1, NID1, NIN, NIPA1, NIPAL2, NIPAL3,
NIPAL4, NIPSNAP1, NIPSNAP3B, NKAPD1, NKD1, NKRF, NKX2-3, NLRP3, NMB, NME1, NME1-NME2, NME6, NMRK1, NMT1, NNT, NOG, NOL8, NOL9, NOMO1, NOMO3, NONO, NOP9, NOTCH1, NOTCH2NLA, NOVA1,
NPAS3, NPC1, NPC2, NPHP4, NPM1, NPPC, NPRL2, NPY4R, NQO2, NR1H2, NR2C2, NR2F2, NRG4, NRM, NRP1, NRP2, NRROS, NRSN2, NSUN7, NT5C, NT5C1A, NT5E, NTRK2, NTSR2, NUAK1,
NUDCD2, NUDT1, NUDT11, NUDT16, NUDT16L2P, NUDT21, NUDT5, NUDT6, NUFIP1, NUP153, NUP188, NUP42, NUP50, NUP88, NVL, OAF, OAS1, OAS2, OAS3, OASL, OAZ3, OBI1, OCIAD2, OCRL, ODAD4,
ODF2L, OFD1, OGA, OGFOD3, ONECUT1, ONECUT3, ORC1, ORC2, ORMDL3, OSBP2, OSCP1, OSGIN2, OTUB2, OTUD6B, OTX1, OVOL2, OXCT1, OXGR1, OXSM, P2RY2, P2RY6, P4HA2, P4HA3, P4HTM, PACS2,
PACSIN1, PACSIN3, PAH, PAICS, PAIP1, PAIP2B, PAK1IP1, PAK6-AS1, PALD1, PALM2AKAP2, PALS2, PAN2, PANK1, PARD3B, PARP11, PARP14, PARP16, PARP9, PARPBP, PARS2, PARVA, PASK, PAX2, PAX5, PAX6-AS1,
PBDC1, PBX4, PBXIP1, PC, PCBD1, PCBP1, PCDH17, PCDH19, PCDHA13, PCDHA4, PCDHA8, PCDHAC2, PCDHB1, PCDHB10, PCDHB11, PCDHB14, PCDHB17P, PCDHB3, PCDHB6, PCDHB8, PCDHB9, PCDHGA1, PCDHGA7, PCDHGB1, PCDHGB2,
PCDHGB7, PCLO, PCNT, PCP4L1, PCSK4, PCSK5, PCYOX1, PCYOX1L, PDCD7, PDCL3, PDE1B, PDE3A, PDE6D, PDE8A, PDE8B, PDGFB, PDK3, PDK4, PDSS2, PDXDC1, PDXDC2P, PEAK1, PECR, PELO, PELP1,
PEMT, PER3, PES1, PET100, PET117, PEX1, PEX11B, PEX11G, PEX12, PEX13, PEX14, PEX3, PEX6, PF4, PFDN4, PFN1, PFN2, PGAM1, PGAP3, PGBD1, PGBD2, PGCKA1, PGLS, PGM2, PGM2L1,
PGM5, PGRMC2, PHB1, PHC1, PHF11, PHKA1, PHKA2, PHLDA3, PHLPP1, PHOSPHO2, PHOSPHO2-KLHL23, PHPT1, PHYKPL, PI4KA, PIAS3, PIBF1, PIGA, PIGB, PIGH, PIGK, PIGS, PIGX, PIK3AP1, PIK3CA, PIK3R2,
PIP5KL1, PITHD1, PITPNB, PITPNC1, PKHD1L1, PKIA, PLA2G15, PLA2G7, PLA2R1, PLAA, PLAAT4, PLAAT5, PLAGL1, PLBD1, PLCD1, PLD2, PLEK2, PLEKHB2, PLEKHG2, PLEKHH1, PLEKHM1P1, PLIN2, PLOD2, PLOD3, PLPPR1,
PLPPR5, PLS3, PLSCR1, PLSCR3, PLSCR4, PLXDC2, PLXNC1, PM20D1, PMPCA, PMS2P1, PMS2P5, PNISR, PNKD, PNPLA4, POC1B, POC1B-GALNT4, POGLUT2, POLD2, POLDIP2, POLG, POLL, POLR1A, POLR1B, POLR1G, POLR1H,
POLR2J2, POLR2J3, POLR3F, POLR3GL, POLR3K, POM121C, POMGNT2, POP4, POP5, PORCN, POU2AF3, PPAT, PPDPF, PPIA, PPIL3, PPIL6, PPM1B, PPM1E, PPM1J, PPM1L, PPOX, PPP1R14C, PPP1R42, PPP1R9A, PPP2R3B,
PPP3R1, PPP6C, PPT1, PQBP1, PRDM1, PRDM10-DT, PRDM8, PRDX5, PREX2, PRKACB, PRKAR1B, PRKCE, PRKCH, PRKCZ, PRKN, PRMT2IP, PRNP, PROS1, PROX1, PRPF3, PRPF31, PRPF38A, PRPF4, PRPSAP2, PRR29,
PRR35, PRR5-ARHGAP8, PRRG4, PRRT4, PRSS22, PRSS27, PRTFDC1, PRUNE2, PRXL2A, PRXL2B, PSCA, PSENEN, PSMA2, PSMA3-AS1, PSMA4, PSMB10, PSMB2, PSMB4, PSMC5, PSMD13, PSMD5, PSME1, PSMG2, PSMG3, PSMG3-AS1,
PTCD3, PTGDR, PTGES2, PTGR3, PTGS2, PTH2R, PTK6, PTMA, PTN, PTP4A1, PTPN11, PTPN18, PTPN23, PTPRE, PTRHD1, PURG, PUS10, PWWP2B, PXYLP1, QKI, RAB11A, RAB15, RAB19, RAB1B, RAB27A,
RAB27B, RAB2B, RAB30, RAB36, RAB3B, RAB3IL1, RAB40C, RAB4B, RAB4B-EGLN2, RAB6D, RABEPK, RABGGTA, RABL2A, RABL2B, RAD51AP2, RAD51B, RAD9A, RAET1G, RAET1K, RALGAPA1, RALY, RAMP2, RANBP1, RAPGEF2, RAPGEF5,
RARS2, RASA1, RASGEF1B, RASGRP2, RASL11B, RASSF2, RASSF4, RASSF5, RASSF6, RB1CC1, RBBP5, RBIS, RBM10, RBM11, RBM18, RBM42, RBM47, RBM4B, RBM7, RBMS2, RBP4, RCBTB2, RCE1, RCOR2, RDH10,
RECQL, RECQL4, REEP1, RELB, RELL2, REM1, RETREG3, REXO4, RFC2, RFC4, RFX1, RFX7, RFX8, RGCC, RGMB, RGS16, RGS9, RGS9BP, RHBDL3, RHBG, RHCG, RHNO1, RHOBTB1, RHOD, RHOJ,
RHOV, RHPN1, RIC3, RICTOR, RIMKLA, RIMS1, RIMS2, RIN3, RING1, RIPOR2, RLN1, RLN2, RMND5B, RNASEH1, RNASEH1-DT, RNASET2, RNF10, RNF103-CHMP3, RNF138, RNF138P1, RNF146, RNF166, RNF167, RNF181, RNF182,
RNF187, RNF19B, RNF207, RNF216, RNF217-AS1, RNF25, RNF34, RNF6, RNGTT, RNLS, RNPC3, RNPEP, RNPS1, RNU4ATAC, RNU6ATAC, RO60, ROMO1, RPA1, RPAIN, RPAP2, RPAP3, RPF1, RPF2, RPL19, RPL23AP7,
RPL26L1, RPL28, RPL32P3, RPL39, RPLP1, RPP25L, RPP30, RPRD1A, RPRD2, RPS10, RPS10-NUDT3, RPS14, RPS19, RPS21, RPS25, RPS5, RPS6KA3, RPS6KA5, RPSAP52, RRAGD, RRM2, RRP1B, RRP7BP, RRP9, RSAD2,
RSBN1L, RSPH14, RSPH4A, RSPH9, RTF1, RTL5, RTL6, RTL8A, RTN1, RTN2, RUNDC3B, RUSC1-AS1, RUSF1, RWDD2A, RWDD3, RWDD4, S100A10, S100A13, S1PR1, S1PR3, SACK1B, SAMD13, SAMD15, SAMD4A, SAMD9,
SAMM50, SANBR, SAP18, SARM1, SASS6, SAXO2, SBF2, SBSPON, SCAMP1, SCAND3, SCARA3, SCFD1, SCIN, SCN1B, SCN5A, SCNM1, SCO1, SCRIB, SCUBE2, SCYL2, SCYL3, SDC1, SDF2, SDHAF2, SDHAP1,
SDHAP3, SEC22C, SEC24C, SEC61A2, SELENOH, SELENOV, SELENOW, SEMA4F, SEMA5B, SEMA6C, SENP2, SENP3, SEPTIN5, SEPTIN6, SEPTIN7P2, SEPTIN7P9, SERGEF, SERHL2, SERPINB6, SERPINB9, SESN3, SETD1A, SETD2, SETD7, SETD9,
SETDB1, SFI1, SFPQ, SFT2D1, SFXN4, SGCE, SGK3, SGMS1, SGMS2, SGSH, SGSM1, SH2D3A, SH2D5, SH3BP1, SH3RF3, SH3TC1, SHARPIN, SHBG, SHC4, SHISA2, SHISA3, SHISA4, SHISA5, SHISAL2A, SHKBP1,
SHOX2, SHROOM1, SHROOM2, SIMC1, SIPA1L3, SIRAL1, SIRT4, SIRT5, SIX2, SIX4, SKA3, SKIC3, SKOR1, SLC10A3, SLC10A7, SLC12A2, SLC12A5, SLC12A9, SLC13A5, SLC16A10, SLC16A12, SLC16A13, SLC16A2, SLC16A9, SLC17A5,
SLC18B1, SLC19A3, SLC1A1, SLC1A2, SLC1A4, SLC22A15, SLC22A17, SLC22A4, SLC25A14, SLC25A16, SLC25A19, SLC25A27, SLC25A32, SLC25A38, SLC25A40, SLC25A45, SLC25A46, SLC25A5, SLC25A6, SLC26A11, SLC26A5, SLC26A6, SLC27A2, SLC29A1, SLC2A1,
SLC2A13, SLC30A2, SLC30A6, SLC33A2, SLC35A2, SLC35B1, SLC35E2B, SLC35F1, SLC35F2, SLC37A2, SLC38A12, SLC39A8, SLC40A1, SLC43A2, SLC44A3, SLC46A2, SLC52A1, SLC52A2, SLC5A3, SLC5A6, SLC61A1, SLC66A1, SLC66A1LP, SLC6A17, SLC6A20,
SLC6A4, SLC6A6, SLC71A1, SLC7A2, SLC9A2, SLC9A8, SLC9B1, SLC9B2, SLF1, SLF2, SLFN12, SLFN13, SLFN5, SLITRK1, SLITRK3, SLMAP, SMARCD3, SMARCE1, SMC2, SMC3, SMC4, SMG6, SMG7-AS1, SMG8, SMIM10L2A,
SMIM10L2B, SMIM13, SMIM19, SMIM26, SMNDC1, SMPD1, SMPD2, SMPDL3B, SMYD4, SNAI2, SNAI3, SNAP23, SNCB, SNHG32, SNHG4, SNORA13, SNORA14B, SNORA17A, SNORA24, SNORA3A, SNORA50C, SNORA57, SNORA61, SNORA80B, SNORA84,
SNORD12, SNORD12B, SNORD12C, SNORD16, SNORD18A, SNORD32A, SNORD35B, SNORD42B, SNORD43, SNORD44, SNORD46, SNORD49B, SNORD4A, SNORD50A, SNORD50B, SNORD54, SNORD58C, SNORD59A, SNORD61, SNORD68, SNORD75, SNORD76, SNORD77, SNRNP40, SNRPC,
SNRPD2, SNRPD3, SNRPF, SNTB1, SNX17, SNX30, SNX31, SNX5, SON, SOWAHA, SOWAHB, SOWAHC, SOWAHD, SP100, SP110, SP2, SP3, SPA17, SPACA5, SPAG17, SPAG4, SPAG5, SPAG7, SPAG8, SPAST,
SPATA17, SPATA33, SPATA7, SPCS1, SPEN-AS1, SPG7, SPICE1, SPIN2B, SPMAP1, SPMIP4, SPOCK3, SPPL2B, SPRED1, SPTSSB, SRCAP, SRCIN1, SRGAP3, SRRT, SRSF8, SSBP1, SSNA1, SSPN, ST13, ST20-AS1, ST3GAL3,
ST6GAL1, ST7-OT4, ST7L, STAG3L4, STAT2, STAT6, STEAP1, STEAP1B, STK11IP, STK32B, STK32C, STK36, STMN3, STON1-GTF2A1L, STOX2, STPG1, STRADB, STRIP2, STT3A, STX11, STX4, STX8, SUB1, SUGP2, SUGT1,
SUGT1P1, SULF2, SUOX, SUPT4H1, SURF1, SURF2, SUZ12, SUZ12P1, SV2B, SWI5, SWSAP1, SYBU, SYCP2L, SYDE1, SYF2, SYN1, SYNC, SYT14, SYT17, SYT2, SYVN1, SZT2, TAB2, TAC1, TACC3,
TACO1, TACR1, TACR3, TADA3, TAF12, TAF2, TAF3, TAF4, TAF5, TAF6, TAF9, TAMALIN, TAPBPL, TAPT1, TARBP1, TARDBP, TATDN1, TAX1BP3, TBC1D1, TBC1D8B, TBCC, TBCCD1, TBCD, TBCEL, TBL3,
TBR1, TBX21, TBXA2R, TCEA3, TCEAL1, TCEAL4, TCEAL8, TCEANC, TCF24, TCP11L1, TCP11L2, TDRP, TEAD3, TEC, TECPR1, TECPR2, TEDC2, TEFM, TEKT4P2, TEN1, TEN1-CDK3, TERT, TESMIN, TFAP2A, TFAP2C,
TFB1M, TFB2M, TFDP1, TFIP11, TFPI2, TGFB1I1, TGOLN2, THADA, THAP1, THAP12, THAP4, THAP5, THAP7, THAP7-AS1, THAP8, THBD, THEM4, THOC1, THOC3, THOC7, THRB, TICAM2, TICRR, TIFA, TIGD3,
TIGD6, TIGD7, TIMM10, TIMM10B, TIMM17A, TIMM21, TIMM29, TIMM50, TIMM8A, TIMM8B, TINF2, TIPIN, TJP2, TK1, TK2, TLCD3A, TLCD5, TLE1, TLE2, TLK2, TLL1, TLN1, TLR2, TLR5, TLX1,
TLX2, TLX3, TM6SF1, TM9SF4, TMC5, TMCO4, TMED1, TMED10, TMEM106A, TMEM107, TMEM117, TMEM121B, TMEM123, TMEM126B, TMEM128, TMEM129, TMEM130, TMEM131, TMEM132E-DT, TMEM143, TMEM147, TMEM150C, TMEM151A, TMEM151B, TMEM161B,
TMEM167B, TMEM169, TMEM17, TMEM177, TMEM179B, TMEM183A, TMEM183BP, TMEM192, TMEM198B, TMEM208, TMEM220, TMEM221, TMEM230, TMEM232, TMEM243, TMEM250, TMEM253, TMEM268, TMEM272, TMEM42, TMEM44, TMEM45A, TMEM50A, TMEM52, TMEM53,
TMEM54, TMEM59L, TMEM61, TMEM63C, TMEM67, TMEM68, TMEM69, TMEM72-AS1, TMEM74, TMEM86A, TMEM87A, TMEM8B, TMPPE, TMSB15A, TMTC2, TMUB2, TNC, TNFRSF10A, TNFRSF10A-DT, TNFRSF10B, TNFRSF18, TNFRSF19, TNFSF12, TNFSF12-TNFSF13, TNRC18,
TOB2P1, TOE1, TOLLIP, TOM1L2, TOMM20L, TOMM5, TOMM6, TONSL, TOPORS, TOR1A, TOR1B, TOX4, TP53BP1, TP53INP2, TPD52, TPD52L2, TPGS1, TPM2, TPR, TRAF3IP2-AS1, TRAF5, TRAK2, TRAPPC13, TRAPPC2B, TRAPPC2L,
TRAPPC4, TRERF1, TRHDE, TRIB1, TRIL, TRIM14, TRIM15, TRIM3, TRIM45, TRIM7, TRIM71, TRIP12, TRIR, TRMT1, TRMT11, TROAP, TRPC3, TRPC4, TRPM4, TSC2, TSC22D4, TSGA10, TSHZ2, TSLIG3C, TSNARE1,
TSNAXIP1, TSPAN33, TSPAN7, TSPEAR-AS1, TSPYL4, TSR3, TSTD2, TTC13, TTC19, TTC21B, TTC22, TTC23L, TTC29, TTC9, TTLL1, TTLL13, TTLL5, TTLL6, TTLL7, TUBA1B, TUBA4A, TUBA8, TUBB2A, TUBB4A, TUBG2,
TUFM, TVP23B, TWSG1, TXN2, TXNDC17, TXNIP, TXNL4B, TYK2, TYMSOS, TYW1, TYW1B, TYW5, U2AF2, UBA7, UBAC2, UBAP2L, UBASH3B, UBE2D3, UBE2D4, UBE2Q2P2, UBE2S, UBE2V2, UBL4A, UBL5, UBN2,
UBOX5, UBR7, UBTF, UBXN2A, UBXN8, UCHL3, UCHL5, UEVLD, UFSP1, UGGT1, UGT8, UHRF1, ULBP2, ULBP3, UNC80, UPP1, UQCC3, UQCR10, UQCRC2, UQCRH, URB2, URGCP, UROS, USH1C, USP11,
USP2, USP28, USP35, USP46, USP49, USP5, USP51, UTP4, UTS2B, VAMP4, VASH1, VAX1, VCAN, VCF2, VDAC1, VDR, VGLL3, VIM, VMA12, VMA22, VPS11, VPS26B, VPS33A, VPS50, VPS51,
VRK3, VSNL1, VSTM2L, VTRNA1-3, VWA2, VWA3B, VWA5B2, VWDE, WARS2, WASH2P, WASHC2A, WASHC2EP, WBP1, WBP2, WBP2NL, WDFY3, WDPCP, WDR11, WDR13, WDR3, WDR31, WDR38, WDR5, WDR54, WDR62,
WDR70, WDR73, WDR75, WDR83OS, WDR87, WDR89, WDR91, WHAMM, WNT10A, WNT7A, WSB2, XK, XKR7, XKR8, XPC, XPO1, XRCC1, YAP1, YEATS4, YIF1A, YIPF1, YJU2, YOD1, YRDC, YWHAH-AS1,
YWHAQ, YWHAZ, YY1AP1, ZBBX, ZBED3, ZBTB10, ZBTB18, ZBTB20, ZBTB3, ZBTB37, ZBTB44, ZBTB49, ZBTB6, ZC3H12C, ZC3H15, ZC3H3, ZC3HAV1L, ZCCHC10, ZCWPW1, ZDHHC1, ZDHHC12, ZDHHC16, ZDHHC21, ZDHHC23, ZDHHC3,
ZDHHC4, ZDHHC8BP, ZFHX2, ZFHX4, ZFP36, ZFP37, ZFP69, ZFP69B, ZFP82, ZFP91, ZFP91-CNTF, ZFTA, ZFTRAF1, ZFYVE21, ZGRF1, ZHX2, ZKSCAN8, ZMIZ2, ZMPSTE24, ZMYND10, ZMYND11, ZMYND12, ZNF101, ZNF107, ZNF114,
ZNF133, ZNF134, ZNF138, ZNF140, ZNF142, ZNF165, ZNF174, ZNF2, ZNF213, ZNF214, ZNF217, ZNF22, ZNF225, ZNF23, ZNF236, ZNF264, ZNF266, ZNF271P, ZNF273, ZNF282, ZNF285, ZNF286A, ZNF286B, ZNF302, ZNF32,
ZNF321P, ZNF324B, ZNF333, ZNF334, ZNF354B, ZNF354C, ZNF382, ZNF385A, ZNF385B, ZNF391, ZNF397, ZNF417, ZNF420, ZNF428, ZNF432, ZNF446, ZNF451, ZNF462, ZNF467, ZNF468, ZNF470, ZNF480, ZNF488, ZNF492, ZNF503,
ZNF503-AS2, ZNF510, ZNF514, ZNF525, ZNF527, ZNF528, ZNF529, ZNF544, ZNF547, ZNF559-ZNF177, ZNF561, ZNF565, ZNF566, ZNF569, ZNF570, ZNF573, ZNF582, ZNF584, ZNF585B, ZNF586, ZNF587, ZNF595, ZNF613, ZNF614, ZNF619,
ZNF620, ZNF623, ZNF625, ZNF625-ZNF20, ZNF628, ZNF629, ZNF644, ZNF660, ZNF664, ZNF664-FAM101A, ZNF670, ZNF670-ZNF695, ZNF677, ZNF688, ZNF69, ZNF697, ZNF70, ZNF700, ZNF701, ZNF702P, ZNF709, ZNF71, ZNF717, ZNF718, ZNF721, ZNF740,
ZNF747, ZNF75A, ZNF761, ZNF765, ZNF772, ZNF775, ZNF778, ZNF780A, ZNF780B, ZNF782, ZNF783, ZNF786, ZNF79, ZNF791, ZNF792, ZNF793, ZNF799, ZNF8, ZNF804B, ZNF81, ZNF813, ZNF84, ZNF845, ZNF846, ZNF850,
ZNF860, ZNF879, ZNHIT1, ZNRD2, ZNRF2P1, ZNRF2P2, ZRANB3, ZSCAN16, ZSCAN2, ZSCAN20, ZSCAN22, ZSCAN26, ZSCAN30, ZSWIM2, ZWINT, ZXDA, ZXDB, ZZZ3
